Organism: Homo sapiens
Source: Harmonizome dataset DisGeNET Gene-Disease Associations
Set type: disease
Association: gene-disease associations curated from genetic association studies
Measurement: genetic association by data aggregation from genome-wide association and other genetic association studies

Genes (64):
- SPRY4 (sprouty RTK signaling antagonist 4)
- RAF1 (Raf-1 proto-oncogene, serine/threonine kinase)
- TAC3 (tachykinin precursor 3)
- GNRHR (gonadotropin releasing hormone receptor)
- NSMF (NMDA receptor synaptonuclear signaling and neuronal migration factor)
- FLRT3 (fibronectin leucine rich transmembrane protein 3)
- KISS1R (KISS1 receptor)
- REV3L (REV3 like, DNA directed polymerase zeta catalytic subunit)
- PLXND1 (plexin D1)
- GNRH1 (gonadotropin releasing hormone 1)
- OCRL (OCRL inositol polyphosphate-5-phosphatase)
- POMGNT1 (protein O-linked mannose N-acetylglucosaminyltransferase 1 (beta 1,2-))
- LMNA (lamin A/C)
- FKRP (fukutin related protein)
- WDR11 (WD repeat domain 11)
- PTPN11 (protein tyrosine phosphatase non-receptor type 11)
- POMT2 (protein O-mannosyltransferase 2)
- TSPYL1 (TSPY like 1)
- DUSP6 (dual specificity phosphatase 6)
- CCDC141 (coiled-coil domain containing 141)
- SLC2A3 (solute carrier family 2 member 3)
- TGFBR2 (transforming growth factor beta receptor 2)
- DLEC1 (DLEC1 cilia and flagella associated protein)
- FEZF1 (FEZ family zinc finger 1)
- BRAF (B-Raf proto-oncogene, serine/threonine kinase)
- SMAD4 (SMAD family member 4)
- NOTCH2 (notch receptor 2)
- EIF4A3 (eukaryotic translation initiation factor 4A3)
- ALPL (alkaline phosphatase, biomineralization associated)
- FGF17 (fibroblast growth factor 17)
- B3GALNT2 (beta-1,3-N-acetylgalactosaminyltransferase 2)
- SRD5A2 (steroid 5 alpha-reductase 2)
- SEC24D (SEC24 homolog D, COPII component)
- ANOS1 (anosmin 1)
- P4HB (prolyl 4-hydroxylase subunit beta)
- RNF6 (ring finger protein 6)
- FKTN (fukutin)
- TACR3 (tachykinin receptor 3)
- FHL1 (four and a half LIM domains 1)
- POMT1 (protein O-mannosyltransferase 1)
- SIN3A (SIN3 transcription regulator family member A)
- AP4E1 (adaptor related protein complex 4 subunit epsilon 1)
- SCN4A (sodium voltage-gated channel alpha subunit 4)
- NLRP3 (NLR family pyrin domain containing 3)
- FGFR1 (fibroblast growth factor receptor 1)
- TOR1A (torsin family 1 member A)
- IL17RD (interleukin 17 receptor D)
- HS6ST1 (heparan sulfate 6-O-sulfotransferase 1)
- KISS1 (KiSS-1 metastasis suppressor)
- HTT (huntingtin)
- GMPPB (GDP-mannose pyrophosphorylase B)
- WRN (WRN RecQ like helicase)
- SH3BP2 (SH3 domain binding protein 2)
- WWOX (WW domain containing oxidoreductase)
- FGF8 (fibroblast growth factor 8)
- SOX10 (SRY-box transcription factor 10)
- TP63 (tumor protein p63)
- HESX1 (HESX homeobox 1)
- PROKR2 (prokineticin receptor 2)
- LARGE1 (LARGE xylosyl- and glucuronyltransferase 1)
- PROK2 (prokineticin 2)
- CHD7 (chromodomain helicase DNA binding protein 7)
- SEMA3A (semaphorin 3A)
- DCC (DCC netrin 1 receptor)

Gene set: Abnormality Of The Voice
Any abnormality of the voice. (Human Phenotype Ontology, HP_0001608)
Link: https://www.disgenet.org/browser/0/1/0/C4021776
